HNF4G (hepatocyte nuclear factor 4 gamma) (part 1 of 2)
Homo sapiens, GTRD 20.06

Method: at least one ChIP-seq meta-cluster of the factor in the promoter, -1000 to +100 bp from the transcription start site

Bound genes (4754):
A1BG, A1CF, A2M, AAAS, AACS, AADACP1, AAK1, AAR2, AARS2, AASS, ABALON, ABAT, ABCA4, ABCA5, ABCA6, ABCA8, ABCA9-AS1, ABCC11, ABCC2, ABCC3, ABCC5-AS1, ABCC6, ABCC6P1, ABCC6P2, ABCC9,
ABCD3, ABCD4, ABHD12, ABHD14B, ABHD16A, ABI2, ABLIM1, ABRACL, AC002310.4, AC002456.1, AC003991.1, AC004053.1, AC004160.1, AC004233.1, AC004233.2, AC004233.3, AC004461.2, AC004492.1, AC004551.1, AC004832.4, AC004918.4, AC005154.4, AC005229.4, AC005280.1, AC005288.1,
AC005519.1, AC005696.1, AC005828.4, AC005920.1, AC005920.4, AC005999.1, AC006076.1, AC006483.2, AC006947.1, AC007114.2, AC007250.1, AC007638.1, AC008083.3, AC008121.2, AC008250.2, AC008434.1, AC008440.3, AC008572.1, AC008592.2, AC008703.1, AC008738.6, AC008750.5, AC008897.3, AC009087.1, AC009088.3,
AC009093.2, AC009163.7, AC009229.2, AC009309.1, AC009403.2, AC009407.1, AC009509.2, AC009522.1, AC009560.1, AC009570.1, AC009686.1, AC009970.1, AC010205.1, AC010327.5, AC010333.3, AC010335.1, AC010719.1, AC010976.1, AC012038.1, AC012307.1, AC012360.2, AC012442.2, AC012588.1, AC012615.4, AC012676.3,
AC013549.3, AC015631.1, AC015660.2, AC015726.2, AC015802.5, AC015917.2, AC016876.3, AC017015.2, AC018521.2, AC020931.1, AC020978.5, AC022098.4, AC022154.1, AC022201.2, AC022498.1, AC022511.1, AC023310.4, AC023669.1, AC025165.4, AC025176.1, AC025259.1, AC025271.3, AC025280.1, AC025283.2, AC025437.2,
AC025766.1, AC026202.3, AC026462.4, AC026691.1, AC026803.2, AC027237.4, AC027801.1, AC034102.3, AC048383.1, AC053503.5, AC063919.1, AC064801.1, AC067750.1, AC067930.1, AC068205.2, AC068675.1, AC068888.2, AC068987.2, AC069120.1, AC073046.1, AC073283.2, AC073655.1, AC073842.1, AC074131.1, AC078802.1,
AC078960.1, AC079305.1, AC079313.2, AC079336.1, AC079414.3, AC079598.1, AC083900.1, AC084018.1, AC084082.1, AC084871.1, AC087521.3, AC087749.2, AC090229.1, AC090260.1, AC090772.1, AC090844.2, AC091180.3, AC091979.2, AC092119.2, AC092140.1, AC092171.4, AC092567.1, AC092902.2, AC093152.1, AC093159.1,
AC093620.1, AC093627.7, AC093726.1, AC093732.1, AC093916.1, AC095032.2, AC096920.1, AC097641.2, AC098850.2, AC099066.1, AC099343.2, AC099508.2, AC099509.2, AC104316.2, AC104393.1, AC104457.2, AC104461.1, AC104534.1, AC104564.3, AC104640.1, AC104662.2, AC105020.6, AC105219.2, AC107241.1, AC107398.3,
AC107884.2, AC108482.1, AC108488.1, AC108751.4, AC109597.2, AC111149.2, AC114271.1, AC114401.1, AC114488.3, AC114730.1, AC114803.1, AC117386.2, AC117394.2, AC118553.1, AC118658.1, AC118754.2, AC119677.1, AC121338.2, AC124067.4, AC124283.3, AC124861.1, AC127496.6, AC129510.1, AC132825.3, AC133552.5,
AC133919.2, AC135050.5, AC136618.1, AC145207.7, AC243773.2, AC245014.3, AC254629.1, AC254633.1, ACAA1, ACACB, ACAD10, ACADL, ACADM, ACBD4, ACD, ACIN1, ACKR3, ACMSD, ACO1, ACOT1, ACOT2, ACOT6, ACOT7, ACOT8, ACOX2,
ACP2, ACSF3, ACSL3, ACSL5, ACSL6, ACSM1, ACSS1, ACSS2, ACSS3, ACTG1, ACTG1P25, ACTMAP, ACTN1, ACTR3C, ACTR6, ACVR1C, ACVR2A, ACVR2B-AS1, ACVRL1, ACY1, ACY3, ACYP2, AD000671.3, ADAM11, ADAM7,
ADAMTS17, ADAMTS18, ADAP1, ADAR, ADAT2, ADCY10, ADCY9, ADD3, ADGRA3, ADGRF3, ADGRG7, ADH4, ADH6, ADH7, ADNP, ADORA2B, ADRA1D, ADSS1, ADSS2, AEBP2, AF111167.1, AF124730.1, AFF3, AFG2A, AFM,
AFP, AGK, AGK-DT, AGMAT, AGMO, AGPAT1, AGPAT3, AGPS, AGPS-DT, AGRN, AGT, AGXT, AGXT2, AHCYL2, AHDC1, AHR, AHRR, AHSG, AIF1, AIFM2, AIFM3, AIG1, AIP, AJ009632.1, AJ009632.2,
AJUBA, AK2, AK6P2, AK9, AKAP1, AKAP1-DT, AKAP13, AKAP19, AKAP2, AKAP6, AKAP9, AKR1B10, AKR1C3, AKR1C4, AKT1, AKT2, AKTIP, AL020996.1, AL021026.1, AL021878.2, AL023806.1, AL031274.1, AL031275.1, AL031848.1, AL034349.1,
AL035416.1, AL049541.2, AL049612.1, AL080248.1, AL080317.1, AL096799.1, AL109933.1, AL117332.1, AL117335.1, AL121790.2, AL121820.2, AL121929.1, AL121970.1, AL132711.1, AL132712.1, AL133260.2, AL133299.1, AL133342.1, AL133343.1, AL133410.1, AL135878.1, AL136309.4, AL137060.3, AL137802.2, AL138762.1,
AL139035.1, AL139120.1, AL139124.1, AL139230.1, AL139424.1, AL157400.5, AL158151.3, AL158163.2, AL158847.1, AL160411.1, AL161645.1, AL161668.4, AL161669.1, AL161756.1, AL161937.1, AL353708.3, AL354707.1, AL354861.3, AL354892.2, AL354919.1, AL355303.1, AL355306.2, AL355472.2, AL355472.3, AL355803.1,
AL355870.1, AL355974.1, AL356309.1, AL356310.1, AL356441.1, AL356652.1, AL357033.3, AL358933.1, AL359232.1, AL359915.1, AL360012.1, AL360268.1, AL365356.3, AL365356.4, AL390294.1, AL392172.1, AL445190.1, AL445309.1, AL451069.2, AL512652.1, AL513165.1, AL513211.1, AL513320.1, AL583722.1, AL583852.1,
AL589935.1, AL589990.1, AL591742.2, AL592146.1, AL596094.1, AL627171.1, AL671710.1, AL731577.1, AL807752.2, AL807757.2, ALAS1, ALDH1A1, ALDH1A2, ALDH1A3, ALDH1L1-AS2, ALDH3A1, ALDH3A2, ALDH4A1, ALDH5A1, ALDH7A1, ALDH9A1, ALDOA, ALG11, ALKBH3-AS1, ALKBH7,
ALOX12B, ALPK1, ALPK2, ALPL, AMACR, AMBP, AMBRA1, AMDHD1, AMN, AMOTL2, AMPD2, AMPD3, AMT, AMTN, ANAPC15P2, ANAPC5, ANG, ANGPTL3, ANGPTL8, ANK3, ANKH, ANKRD1, ANKRD11, ANKRD13A, ANKRD16,
ANKRD17, ANKRD18B, ANKRD26, ANKRD28, ANKRD40, ANKRD40CL, ANKRD55, ANKRD55-AS1, ANKRD65, ANKS1B, ANKS3, ANKS4B, ANKUB1, ANO8, ANP32A, ANPEP, ANTXR2, ANXA10, ANXA2, ANXA9, AOC1, AOC4P, AOPEP, AP000477.1, AP000721.2,
AP000769.2, AP001107.2, AP001107.3, AP001172.2, AP001496.2, AP001781.1, AP001880.2, AP002761.2, AP003128.1, AP003306.1, AP005057.1, AP005137.2, AP1AR, AP1B1, AP1G1, AP1M2, AP2A2, AP3S1, AP4B1, AP4M1, AP4S1, AP5Z1, APBA1, APBB2, APEX1,
APLP2, APOA1, APOA2, APOA4, APOA5, APOB, APOC2, APOC3, APOD, APOE, APOF, APOL1, APOL6, APOO, APRT, AQP3, AQP4-AS1, AQP7, AR, ARAF, ARAP1, ARAP1-AS2, ARAP2-AS1, ARF6, ARFIP1,
ARGLU1, ARHGAP12, ARHGAP21, ARHGAP26, ARHGAP6, ARHGAP8, ARHGEF1, ARHGEF10, ARHGEF16, ARHGEF17-AS1, ARHGEF2, ARHGEF2-AS1, ARHGEF25, ARHGEF26, ARHGEF26-AS1, ARHGEF37, ARHGEF7-AS2, ARID1A, ARID5B, ARL15, ARL5A, ARL6IP1, ARLNC1, ARMC5, ARMC9,
ARPC5, ARPIN, ARPIN-AP3S2, ARRDC1, ARSB, ARSF, ASAH1, ASB1, ASB13, ASB7, ASB9, ASCL4, ASF1B, ASGR1, ASGR2, ASH2L, ASIC1, ASPDH, ASPH, ASS1, ASTE1, ATAT1, ATF6, ATF6-DT, ATF7IP,
ATG12, ATG3, ATG4B, ATOSA, ATP11A, ATP11C, ATP13A2, ATP13A4, ATP1B1, ATP2A2, ATP5F1A, ATP5ME, ATP5MF, ATP5MF-PTCD1, ATP6AP1, ATP6AP1-DT, ATP6V0D1, ATP6V0E2, ATP6V1G1, ATP7B, ATP8B1, ATP8B4, ATPAF2, ATRNL1, ATXN1,
ATXN1L, ATXN2, ATXN7, ATXN7L1, AURKA, AURKB, AUTS2, AVIL, AZGP1, B2M, B3GNT2, B4GALT4, B4GALT7, BABAM2, BACE1, BAD, BAIAP2, BANP, BAP1, BARD1, BASP1, BATF2, BAZ1B, BAZ2A, BAZ2B,
BBC3, BBOX1, BBS1, BCAM, BCAN-AS2, BCAR3, BCAS1, BCAS3, BCAT2, BCKDHB, BCL2L1, BCL2L11, BCL2L14, BCL3, BCL6, BCL6B, BCL7C, BCL9L, BCO2, BDH1, BHLHA15, BHMT, BHMT2, BICDL1, BIRC5,
BLCAP, BLM, BLOC1S5, BLOC1S5-TXNDC5, BLTP3B-DT, BMF, BMPR1A, BMPR1B, BMS1, BNIP1, BNIP2, BOD1L1, BORCS7, BPHL, BPIFA4P, BPIFB1, BPIFB2, BRCA1, BRD2, BRD3OS, BRD9, BRF2, BRI3, BRICD5, BRINP3,
BRIP1, BRME1, BRPF3, BRSK2, BSDC1, BTBD3, BTG1, BTNL9, BUD31, BZW2, C10orf90, C11orf52, C11orf68, C12orf57, C12orf74, C14orf119, C17orf75, C19orf12, C1orf105, C1orf174, C1orf21, C1orf21-DT, C1orf210, C1orf220, C1orf50-AS1,
C1QTNF6, C1RL, C1S, C2CD3, C2orf72, C3, C3P1, C4BPB, C4orf36, C4orf51, C5AR1, C5orf58, C5orf63, C6, C8A, C8B, C8G, C8orf44, C9, CA13, CA14, CA5A, CAB39L, CACNA1A, CACNA1D,
CACNA1G-AS1, CACNA2D4, CACNB2, CACNB4, CALD1, CALM1, CALML4, CAMK1, CAMK1D, CAMTA2, CANT1, CAPG, CAPN10, CAPN2, CAPN3, CAPS2, CAPZA2, CAPZB, CARD10, CARD19, CARF, CARM1, CARMIL3, CARS2, CASKIN1,
CASKIN2, CASS4, CASZ1, CATSPERB, CBFA2T3, CBX3, CBX8, CCAR2, CCDC102B, CCDC106, CCDC107, CCDC13, CCDC142, CCDC146, CCDC159, CCDC163, CCDC170, CCDC196, CCDC198, CCDC24, CCDC34, CCDC40, CCDC43, CCDC57, CCDC68,
CCDC71, CCDC88A, CCDC88B, CCDC88C, CCDC90B, CCDC92, CCDC93, CCHCR1, CCL15, CCL16, CCL20, CCL27, CCN5, CCND1, CCNG1, CCNL1, CCR1, CD2AP, CD2BP2, CD320, CD81, CD82, CD86, CD99, CD99L2,
CDC14B, CDC23, CDC27, CDC34, CDC37L1-DT, CDC42BPA, CDC42P1, CDC6, CDCA2, CDH11, CDH26, CDH9, CDHR2, CDHR3, CDHR4, CDHR5, CDK11A, CDK11B, CDK12, CDK14, CDK19, CDK5RAP1, CDK5RAP2, CDK5RAP3, CDKN1A,
CDKN1B, CDKN2AIP, CDYL, CDYL-AS1, CEACAM16-AS1, CEBPA, CEBPA-DT, CELF1, CELF4, CELSR1, CENPS, CENPS-CORT, CENPU, CEP152, CEP170B, CERS4, CERS6-AS1, CES1, CES2, CES3, CES4A, CES5A, CETN3, CETN3-AS1, CFAP45,
CFAP61, CFAP69, CFAP70, CFB, CFDP1, CFHR4, CFI, CFLAR, CFLAR-AS1, CGN, CGNL1, CHCHD5, CHD1, CHD1L, CHD2, CHD3, CHD6, CHD9, CHD9NB, CHDH, CHEK2, CHILL1, CHKA, CHKB, CHKB-CPT1B,
CHKB-DT, CHMP1A, CHMP4B, CHMP6, CHN1, CHN2, CHP1, CHPT1, CHRAC1, CHRNA2, CHRNA7, CHST13, CHTF18, CHTOP, CIAO3, CIART, CIC, CIDEC, CIRBP, CISD3, CITED2, CITED4, CKAP5, CKS1B, CLASP1,
CLASP2, CLCN7, CLCNKB, CLDN10, CLDN14, CLDN15, CLDN19, CLDN2, CLDN23, CLDN24, CLDN4, CLDN7, CLDN8, CLEC16A, CLIC1, CLIC3, CLIP1, CLIP2, CLIP4, CLK4, CLMN, CLN8, CLN8-AS1, CLNK, CLNS1A,
CLPB, CLPX, CLRN3, CLSPN, CLTB, CLUH, CLYBL, CMBL, CMC1, CMC2, CMTM8, CMTR2, CNIH2, CNIH3, CNN3, CNOT1, CNOT12, CNOT2, CNOT9, CNPY1, CNTD1, COA4, COASY, COG1, COG7,
COL11A1, COL18A1-AS2, COL27A1, COL4A2, COL9A2, COL9A3, COLCA1, COMMD6, COMT, COPB1, COPG1, COPS4, COPS6, COPS7B, COPS9, COQ5, COQ6, COQ8B, CORO2A, CORO7, COX17, COX20, COX6A1, CP, CPAP,
CPB1, CPB2, CPD, CPM, CPN2, CPNE6, CPNE8, CPPED1, CPSF4, CPT2, CRACD, CRADD, CRAT, CRBN, CREB1, CREB3L3, CREB3L4, CREBBP, CREBL2, CREBRF, CRIP3, CRIPT, CRK, CRKL, CRLS1,
CRNKL1, CROCCP2, CRPP1, CRPPA, CRTC1, CRTC3, CRYAB, CRYBA2, CRYBB2P1, CRYBG2, CRYGC, CRYZL1, CSF2, CSGALNACT1-AS1, CSK, CSMD3, CSNK1A1, CSNK1D, CSNK1G3, CSNK2B, CSRNP1, CST5, CSTF1, CSTF2T, CTBP1,
CTBP2, CTDSP1, CTH, CTIF, CTNNB1, CTNND1, CTNS, CTPS1, CTR9, CTRB1, CTSA, CTSB, CTSH, CUEDC1, CUEDC2, CUL4A, CUX1, CUZD1, CX3CL1, CXCL13, CXCL2, CXCL8, CXXC4-AS1, CYB5B, CYBA,
CYCS, CYFIP2, CYGB, CYLD, CYP11A1, CYP17A1, CYP17A1-AS1, CYP19A1, CYP1A1, CYP26B1, CYP27A1, CYP2A6, CYP2B6, CYP2B7P, CYP2C19, CYP2C8, CYP2C9, CYP2D6, CYP2E1, CYP2U1-AS1, CYP3A43, CYP3A5, CYP46A1, CYP4A11, CYP4F11,
CYP4F12, CYP4F3, CYP4F8, CYP51A1, CYP7A1, CYP8B1, CYREN, CYRIA, D2HGDH, DAAM1, DAB2, DAB2IP, DAGLB, DAO, DAP-DT, DAPK2, DBI, DCAF1, DCAF11, DCAF17, DCAF6, DCDC1, DCHS2, DCLRE1B, DCLRE1C,
DCTN6, DCTN6-DT, DCUN1D3, DCUN1D4, DDB1, DDC, DDIT4, DDX25, DDX55, DDX56, DEAF1, DECR1, DECR2, DEFB132, DEGS1, DEGS2, DENND10, DENND1A, DENND1C, DENND2B, DENND2C, DERA, DGAT2, DGCR8, DGKD,
DHFR, DHRS1, DHRS12, DHRS7B, DHX36, DHX38, DIAPH1, DICER1, DIMT1, DIP2B, DIP2C, DIP2C-AS1, DISC1, DIXDC1, DLAT, DLC1, DLEU2, DLGAP4, DLL4, DMAP1, DMC1, DMGDH, DMTN, DMXL1, DNAH5,
DNAH8, DNAI3, DNAJA2, DNAJA2-DT, DNAJB1, DNAJB11, DNAJB5, DNAJC10, DNAJC14, DNAJC16, DNAJC17, DNAJC2, DNAJC5B, DNAJC8, DNAJC9, DNAJC9-AS1, DNASE1, DNASE2B, DNM3, DNMT3A, DNMT3B, DNPEP, DNPH1, DNTTIP1, DOCK6,
DOCK7, DOK4, DOK7, DONSON, DOP1B, DOT1L, DPAGT1, DPM2, DPP3, DPP8, DPP9, DPPA4, DPY19L1, DPY19L4, DQX1, DRAP1, DRC10, DRC3, DRC4, DRC7, DRC8, DRG2, DSG1-AS1, DST, DUS1L,
DUSP15, DUSP16, DUSP8, DUSP9, DVL3, DYRK2, DZIP1, E2F4, E2F6, EBF4, EBNA1BP2, ECE1, ECI1, ECI2, ECM2, ECT2, EDEM2, EDN3, EEF1A1, EEF1A1P23, EEF1A1P45, EEF1D, EEF2, EEF2K, EEIG1,
EEIG2, EEPD1, EFCAB12, EFCAB14, EFHB, EFL1, EFNA1, EFNA2, EFNA3, EGFR-AS1, EGOT, EHBP1L1, EHD1, EHF, EHMT1, EIF2AK4, EIF2D, EIF2S3, EIF3A, EIF4EBP3, EIF4G1, EIF4G3, EIF5, EIF6, ELAPOR1,
ELAVL2, ELK3, ELMO1, ELMO2, ELMO2P1, ELP2, ELP3, EMC1, EMC1-AS1, EMC8, EMX1, ENC1, ENHO, ENKUR, ENO3, ENO4, ENOPH1, ENPP3, ENSG00000105889, ENSG00000120341, ENSG00000124593, ENSG00000130703, ENSG00000132204, ENSG00000133961, ENSG00000140650,
ENSG00000141858, ENSG00000144455, ENSG00000145391, ENSG00000150526, ENSG00000156273, ENSG00000158747, ENSG00000163602, ENSG00000165121, ENSG00000168746, ENSG00000170919, ENSG00000176654, ENSG00000176912, ENSG00000178636, ENSG00000178882, ENSG00000179082, ENSG00000179362, ENSG00000182621, ENSG00000183308, ENSG00000185168, ENSG00000186152, ENSG00000186301, ENSG00000188850, ENSG00000196295, ENSG00000196741, ENSG00000196826,
ENSG00000197099, ENSG00000197445, ENSG00000197536, ENSG00000198454, ENSG00000203804, ENSG00000204055, ENSG00000204253, ENSG00000205361, ENSG00000205414, ENSG00000205794, ENSG00000206828, ENSG00000213117, ENSG00000213486, ENSG00000213594, ENSG00000213888, ENSG00000213946, ENSG00000214289, ENSG00000214439, ENSG00000214646, ENSG00000214900, ENSG00000214999, ENSG00000215110, ENSG00000215154, ENSG00000215409, ENSG00000215483,
ENSG00000215878, ENSG00000216412, ENSG00000216775, ENSG00000217094, ENSG00000218363, ENSG00000218617, ENSG00000220412, ENSG00000223725, ENSG00000223745, ENSG00000223813, ENSG00000224080, ENSG00000224087, ENSG00000224092, ENSG00000224277, ENSG00000224311, ENSG00000224467, ENSG00000224579, ENSG00000224614, ENSG00000224897, ENSG00000224916, ENSG00000225046, ENSG00000225067, ENSG00000225442, ENSG00000225511, ENSG00000225551,
ENSG00000225650, ENSG00000225742, ENSG00000225813, ENSG00000225975, ENSG00000226200, ENSG00000226242, ENSG00000226243, ENSG00000226330, ENSG00000226580, ENSG00000226965, ENSG00000226987, ENSG00000227028, ENSG00000227036, ENSG00000227038, ENSG00000227141, ENSG00000227236, ENSG00000227245, ENSG00000227543, ENSG00000227573, ENSG00000227775, ENSG00000227946, ENSG00000228146, ENSG00000228158, ENSG00000228201, ENSG00000228477,
ENSG00000228504, ENSG00000228507, ENSG00000228737, ENSG00000228750, ENSG00000229115, ENSG00000229131, ENSG00000229143, ENSG00000229167, ENSG00000229254, ENSG00000229282, ENSG00000229299, ENSG00000229498, ENSG00000229539, ENSG00000229715, ENSG00000229862, ENSG00000229931, ENSG00000229947, ENSG00000229976, ENSG00000230021, ENSG00000230024, ENSG00000230091, ENSG00000230192, ENSG00000230201, ENSG00000230438, ENSG00000230457,
ENSG00000230647, ENSG00000230952, ENSG00000230953, ENSG00000231113, ENSG00000231170, ENSG00000231196, ENSG00000231362, ENSG00000231565, ENSG00000231622, ENSG00000231707, ENSG00000231711, ENSG00000231793, ENSG00000231856, ENSG00000232212, ENSG00000232630, ENSG00000232848, ENSG00000232874, ENSG00000232912, ENSG00000233044, ENSG00000233047, ENSG00000233098, ENSG00000233255, ENSG00000233516, ENSG00000233672, ENSG00000233747,
ENSG00000233766, ENSG00000233797, ENSG00000233868, ENSG00000234061, ENSG00000234076, ENSG00000234460, ENSG00000234494, ENSG00000234690, ENSG00000235013, ENSG00000235159, ENSG00000235200, ENSG00000235214, ENSG00000235308, ENSG00000235494, ENSG00000235606, ENSG00000235645, ENSG00000235790, ENSG00000235957, ENSG00000236053, ENSG00000236445, ENSG00000236591, ENSG00000236666, ENSG00000236751, ENSG00000237027, ENSG00000237054,
ENSG00000237137, ENSG00000237217, ENSG00000237380, ENSG00000237494, ENSG00000237655, ENSG00000237753, ENSG00000237831, ENSG00000237854, ENSG00000237888, ENSG00000237939, ENSG00000237945, ENSG00000238018, ENSG00000238173, ENSG00000239941, ENSG00000240216, ENSG00000240520, ENSG00000240524, ENSG00000240875, ENSG00000240992, ENSG00000241146, ENSG00000242136, ENSG00000242797, ENSG00000243243, ENSG00000243583, ENSG00000243832,
ENSG00000244167, ENSG00000244480, ENSG00000244541, ENSG00000244879, ENSG00000245281, ENSG00000245468, ENSG00000245750, ENSG00000245904, ENSG00000246263, ENSG00000247317, ENSG00000247735, ENSG00000248050, ENSG00000248128, ENSG00000248235, ENSG00000248461, ENSG00000248515, ENSG00000248517, ENSG00000248740, ENSG00000248752, ENSG00000248978, ENSG00000249071, ENSG00000249096, ENSG00000249238, ENSG00000249262, ENSG00000249345,
ENSG00000249352, ENSG00000249360, ENSG00000249494, ENSG00000249721, ENSG00000249942, ENSG00000249956, ENSG00000250061, ENSG00000250282, ENSG00000250357, ENSG00000250602, ENSG00000250629, ENSG00000250678, ENSG00000250910, ENSG00000250986, ENSG00000251209, ENSG00000251334, ENSG00000251461, ENSG00000251495, ENSG00000251583, ENSG00000251675, ENSG00000251680, ENSG00000251682, ENSG00000251685, ENSG00000252192, ENSG00000253072,
ENSG00000253196, ENSG00000253257, ENSG00000253445, ENSG00000253512, ENSG00000253552, ENSG00000253603, ENSG00000253666, ENSG00000253801, ENSG00000253819, ENSG00000254233, ENSG00000254342, ENSG00000254583, ENSG00000254842, ENSG00000255105, ENSG00000255139, ENSG00000255144, ENSG00000255182, ENSG00000255234, ENSG00000255280, ENSG00000255356, ENSG00000255369, ENSG00000255400, ENSG00000255418, ENSG00000255517, ENSG00000255585,
ENSG00000255669, ENSG00000255730, ENSG00000255966, ENSG00000255977, ENSG00000256028, ENSG00000256159, ENSG00000256164, ENSG00000256237, ENSG00000256276, ENSG00000256372, ENSG00000256377, ENSG00000256748, ENSG00000256861, ENSG00000256925, ENSG00000257052, ENSG00000257287, ENSG00000257379, ENSG00000257489, ENSG00000257512, ENSG00000257599, ENSG00000257622, ENSG00000257839, ENSG00000257847, ENSG00000257878, ENSG00000257989,
ENSG00000258086, ENSG00000258128, ENSG00000258284, ENSG00000258404, ENSG00000258457, ENSG00000258474, ENSG00000258504, ENSG00000258527, ENSG00000258653, ENSG00000258941, ENSG00000258973, ENSG00000258989, ENSG00000259060, ENSG00000259132, ENSG00000259347, ENSG00000259409, ENSG00000259498, ENSG00000259532, ENSG00000259579, ENSG00000259641, ENSG00000259699, ENSG00000259709, ENSG00000259738, ENSG00000259815, ENSG00000259827,
ENSG00000259943, ENSG00000260156, ENSG00000260173, ENSG00000260249, ENSG00000260342, ENSG00000260526, ENSG00000260678, ENSG00000260782, ENSG00000260797, ENSG00000261054, ENSG00000261067, ENSG00000261147, ENSG00000261227, ENSG00000261265, ENSG00000261348, ENSG00000261439, ENSG00000261459, ENSG00000261574, ENSG00000261606, ENSG00000262481, ENSG00000262681, ENSG00000262772, ENSG00000262801, ENSG00000262879, ENSG00000263020,
ENSG00000263963, ENSG00000264404, ENSG00000264538, ENSG00000264545, ENSG00000264575, ENSG00000264630, ENSG00000264714, ENSG00000264920, ENSG00000265136, ENSG00000265293, ENSG00000265758, ENSG00000265888, ENSG00000266501, ENSG00000266575, ENSG00000266910, ENSG00000266973, ENSG00000266997, ENSG00000267001, ENSG00000267059, ENSG00000267084, ENSG00000267140, ENSG00000267280, ENSG00000267315, ENSG00000267340, ENSG00000267385,
ENSG00000267530, ENSG00000267623, ENSG00000267629, ENSG00000267658, ENSG00000267676, ENSG00000267692, ENSG00000268133, ENSG00000268173, ENSG00000268643, ENSG00000268744, ENSG00000268870, ENSG00000269145, ENSG00000269253, ENSG00000270024, ENSG00000270136, ENSG00000270243, ENSG00000270316, ENSG00000270619, ENSG00000270997, ENSG00000271040, ENSG00000271064, ENSG00000271180, ENSG00000271284, ENSG00000271399, ENSG00000271430,
ENSG00000271784, ENSG00000272172, ENSG00000272192, ENSG00000272277, ENSG00000272384, ENSG00000272508, ENSG00000272524, ENSG00000272662, ENSG00000272677, ENSG00000272714, ENSG00000272894, ENSG00000272931, ENSG00000272933, ENSG00000273046, ENSG00000273047, ENSG00000273154, ENSG00000273171, ENSG00000273184, ENSG00000273217, ENSG00000273341, ENSG00000273586, ENSG00000273623, ENSG00000273654, ENSG00000273674, ENSG00000273701,
ENSG00000273724, ENSG00000273998, ENSG00000274197, ENSG00000274430, ENSG00000274760, ENSG00000274922, ENSG00000275634, ENSG00000275688, ENSG00000275944, ENSG00000276107, ENSG00000276141, ENSG00000276185, ENSG00000276418, ENSG00000276470, ENSG00000276784, ENSG00000277035, ENSG00000277809, ENSG00000277828, ENSG00000278050, ENSG00000278144, ENSG00000278400, ENSG00000278822, ENSG00000278830, ENSG00000278952, ENSG00000278992,
ENSG00000278998, ENSG00000279015, ENSG00000279025, ENSG00000279063, ENSG00000279082, ENSG00000279086, ENSG00000279113, ENSG00000279140, ENSG00000279174, ENSG00000279212, ENSG00000279221, ENSG00000279255, ENSG00000279407, ENSG00000279460, ENSG00000279533, ENSG00000279650, ENSG00000279692, ENSG00000279719, ENSG00000279757, ENSG00000279775, ENSG00000279799, ENSG00000279813, ENSG00000279850, ENSG00000279852, ENSG00000279859,
ENSG00000279879, ENSG00000279909, ENSG00000280028, ENSG00000280057, ENSG00000280073, ENSG00000280140, ENSG00000280151, ENSG00000280160, ENSG00000280163, ENSG00000280178, ENSG00000280211, ENSG00000280248, ENSG00000280252, ENSG00000280357, ENSG00000280419, ENSG00000280440, ENSG00000280537, ENSG00000280603, ENSG00000280734, ENSG00000281039, ENSG00000281162, ENSG00000281311, ENSG00000281501, ENSG00000282804, ENSG00000283299,
ENSG00000283485, ENTPD5, ENTPD8, ENY2, EP300, EPB41L1, EPB41L4A-AS3, EPCAM, EPHA1, EPHA10, EPHB1, EPHB4, EPHX1, EPHX2, EPN1, EPN2, EPO, EPS15, EPS15-AS1, EPS8, EPS8L3, ERAP2, ERBB2, ERCC4, ERCC5,
ERF, ERGIC1, ERGIC2, ERICH1, ERICH6, ERLN, ERVK3-1, ESCO1, ESD, ESPL1, ESPN, ESPNL, ESRP2, ESRRA, ESYT3, ETNK2, ETNPPL, ETV4, ETV5, ETV6, EVA1A, EVA1A-AS, EVA1C, EVI5L, EXD3,
EXOC2, EXOC3L4, EXOSC8P1, EXTL1, EXTL3, EXTL3-AS1, EYA1, EYA4, EYS, F10, F11, F12, F13B, F2, F7, F9, FAABTP, FAAH, FAAP20, FABP1, FABP5P3, FADS2, FADS6, FAF2, FAH,
FAHD2A, FAM107B, FAM110B, FAM117A, FAM131A, FAM135B, FAM13A, FAM149A, FAM149B1, FAM151A, FAM161B, FAM169A, FAM174B, FAM20C, FAM216A, FAM228B, FAM43B, FAM47E, FAM47E-STBD1, FAM81B, FAM86B3P, FAM86C1P, FANCL, FAR2-AS1, FARP1,
FASTKD1, FASTKD3, FBH1, FBLN1, FBN3, FBXL12, FBXL20, FBXO17, FBXO24, FBXO36, FBXO38, FBXO44, FBXW11, FBXW2, FBXW5, FCAMR, FCGRT, FCHO2, FCHSD2, FDFT1, FERMT2, FES, FETUB, FEZ2, FEZF1,
FEZF1-AS1, FGA, FGD4, FGFR2, FGFR4, FGG, FGGY, FGL1, FHIP1A, FHIP1A-DT, FIG4, FITM1, FKBP15, FKBP1A, FKBP1B, FKBP5, FLNA, FLNB, FLVCR2, FMNL1, FNDC3B, FNIP1, FO704657.1, FOXA2, FOXJ1,
FOXJ3, FOXN2, FOXN3, FOXN3-AS1, FOXP1, FOXP2, FOXP4-AS1, FOXQ1, FP325332.1, FRA10AC1, FRAT2, FRG1CP, FRK, FRMD3, FRMD4B, FRMD6, FRS3, FRY, FRYL, FSCN3, FSD1, FSIP1, FST, FSTL4, FTCD,
FTO, FUBP3, FUCA2, FUT2, FUT5, FUT6, FYN, FYRD1, FZD1, G3BP2, G6PC1, GABRA6, GABRA6-AS1, GABRB3, GABRE, GADD45A, GAL3ST1, GALE, GALK1, GALM, GALNT10, GALNT18, GALNT2, GAMT, GANAB,
GANC, GAPDH, GAS2, GAS2L1, GAS2L3, GAS5, GASK1B, GASK1B-AS1, GATA4, GATAD2A, GBA1, GBA1LP, GBA2, GBP1, GBP7, GCC2, GCHFR, GCKR, GCLC, GCNT3, GDF15, GDF7, GDI2, GDPD5, GDPGP1,
GEMIN6, GET1, GFER, GFI1B, GFM1, GGACT, GGNBP2, GGT5, GHRHR, GIN1, GIPC1, GIPC2, GLB1, GLB1L2, GLE1, GLG1, GLI1, GLI3, GLIS2, GLIS3, GLMP, GLTPD2, GLUL, GLYAT, GLYATL1,
GLYCTK, GLYR1, GM2A, GMFB, GMNN, GMPPA, GMPS, GNA11, GNAI1, GNAL, GNG4, GNMT, GOLGA2, GOLGA3, GOLGB1, GOLM2, GOLPH3, GOLT1A, GOT1, GOT1-DT, GP1BB, GPALPP1, GPANK1, GPAT4, GPC5-AS1
